microRNA set: mitotic spindle assembly
Species: Homo sapiens
Database: miEAA, miRPathDB GO Biological process mature

microRNAs (9):
- hsa-miR-16-5p
- hsa-miR-615-3p
- hsa-miR-34a-5p
- hsa-miR-221-3p
- hsa-miR-340-5p
- hsa-miR-186-5p
- hsa-miR-193b-3p
- hsa-miR-149-5p
- hsa-miR-92a-3p
